glycerophospholipid phospholipase A1 activity
Rattus norvegicus, Gene Ontology annotations

Catalysis of the reaction: a 1,2-diacyl-sn-glycero-3-phospholipid + H2O = a 2-acyl-sn-glycero-3-phospholipid + a fatty acid + H+. Note that the substrate has a diacyl group attached to the glycerol group.

Identifier: GO:0008970
Parent terms: is a A1-type glycerophospholipase activity
Aspect: molecular function
Evidence codes: IBA biological aspect of ancestor; IDA direct assay; IEA electronic annotation; ISO sequence orthology; ISS sequence or structural similarity

Genes annotated directly (16):
- Abhd16b (abhydrolase domain containing 16B): enables, IEA
- Abhd3 (abhydrolase domain containing 3, phospholipase): enables, IEA; IBA; ISO
- Aspg (asparaginase): enables, IEA
- Lipc (lipase C, hepatic type): enables, IDA PMID:1531641; IDA PMID:1770315; IDA PMID:1865764; IDA PMID:1940628; 5 more
- Lipg (lipase G, endothelial type): enables, IEA; ISS; IBA; ISO
- Lpl (lipoprotein lipase): enables, IEA; ISS; IBA; ISO
- Pla1a (phospholipase A1 member A): enables, IBA; IEA; ISO
- Pla2g15 (phospholipase A2, group XV): enables, IEA; ISS; ISO
- Pla2g4b (phospholipase A2 group IVB): enables, ISO
- Plaat1 (phospholipase A and acyltransferase 1): enables, IEA; IBA; ISO
- Plaat3 (phospholipase A and acyltransferase 3): enables, IDA PMID:19047760; IEA; IBA; ISO
- Plaat5 (phospholipase A and acyltransferase 5): enables, IEA; IBA; ISO
- Pnlip (pancreatic lipase): enables, IBA
- Pnliprp1 (pancreatic lipase-related protein 1): enables, IBA
- Pnliprp2 (pancreatic lipase related protein 2): enables, IBA
- Pnpla8 (patatin like domain 8, phospholipase A2): enables, IEA
